Widened atrophic scar
Homo sapiens, Human Phenotype Ontology gene annotations

An atrophic scar (fibrous connective tissue resulting from incomplete healing of a wound) that has stretched (gotten wider), a manifestation of tissue fragility.

Identifier: HP:0031158
Parent terms: is a Atrophic scars

Genes with this phenotype in their diseases (2):
- AEBP1 (AE binding protein 1): Classical-like Ehlers-Danlos syndrome type 2 (ORPHA:536532, very frequent); Ehlers-Danlos syndrome, classic-like, 2 (OMIM:618000, 1/1)
- PLOD1 (procollagen-lysine,2-oxoglutarate 5-dioxygenase 1): Kyphoscoliotic Ehlers-Danlos syndrome due to lysyl hydroxylase 1 deficiency (ORPHA:1900, occasional)
